Gene list: SYT1
Species: Homo sapiens
Database: Enrichr library huMAP
Set type: proteins that physically interact with the named protein or belong to its complex
Resource: http://proteincomplexes.org/

Genes (18):
- DPYSL5 (dihydropyrimidinase like 5)
- SYN1 (synapsin I)
- SNCB (synuclein beta)
- GNG2 (G protein subunit gamma 2)
- CRMP1 (collapsin response mediator protein 1)
- MAPT (microtubule associated protein tau)
- DPYSL2 (dihydropyrimidinase like 2)
- DCLK1 (doublecortin like kinase 1)
- H2BC13 (H2B clustered histone 13)
- VSNL1 (visinin like 1)
- CAMK2A (calcium/calmodulin dependent protein kinase II alpha)
- CAMK2B (calcium/calmodulin dependent protein kinase II beta)
- GNAO1 (G protein subunit alpha o1)
- NCALD (neurocalcin delta)
- DPYSL3 (dihydropyrimidinase like 3)
- STXBP1 (syntaxin binding protein 1)
- SNAP91 (synaptosome associated protein 91)
- STX1B (syntaxin 1B)
